# MDA-MB-134-VI

Organism: Homo sapiens
Source: Harmonizome dataset Klijn et al., Nat. Biotechnol., 2015 Cell Line Gene Expression Profiles
Set type: cell line
Association: gene-cell line associations by differential expression of gene across cell lines
Measurement: gene expression by RNA-seq

disease: ductal carcinoma (mammary gland primary) (Cell Line Ontology, CLO_0007631)

High expression (1460):
RAB6A, LOC100130987, RSF1, NSD3, ZNF703, EBF4, TRMT10B, XPO7, DNASE1L2, EMSY, PLPP5, C2CD3, ANKRD13D, KAT6A, KDM4B, CELSR2, NEURL1B, DCAF10, BAG4, FGFR1, NPDC1, PAAF1, XRRA1, MRFAP1, TULP4,
AAMDC, LOC100507395, CAMSAP3, TMEM145, MAPK15, LSM1, TMEM132A, LARGE1, TMEM181, SSH3, P4HTM, EVL, ALDH3B2, SYT7, UCP2, RYBP, CELSR1, LOC100506127, ASH2L, H2AJ, MAP3K12, PIGQ, EXOSC3, RGL2, CTXN1,
MACIR, SLC4A8, CCND1, ZNF467, UBE3B, RAB11FIP4, SLC12A5, CFAP184, NOS1AP, FKBP4, DDHD2, RNF103, ETNK2, NBPF1, MAPT, ATP6V1B1, PAK1, ZC2HC1A, NKAIN1, ACER3, MPP3, LOC728024, THAP12, LINC01963, BRD8,
TMEM150C, SLC4A3, RABL3, LRRC75B, KIF3A, PPP1CA, FAM234B, NECAB3, GSTM3, TBC1D9, TMEM8B, DNAJC6, TNK2-AS1, CXXC5, NR3C2, DNAJA4, TSPYL1, ELAPOR1, ALG8, TNNT1, CTTN, PPFIA1, INPP5J, PPIP5K1, FGFR4,
CEP43, ROGDI, ASIC3, GALNT6, SLC22A5, BRF2, PLCD4, CELSR3, AQP11, PRRT3, RAD9A, CLNS1A, NDUFC2, DNAAF3, FGD3, SUCO, PLPBP, TRIM3, ARFGEF3, VPS13D, GSTM1, PIK3C2B, RAB11FIP1, PPP1R3D, FAM47E,
MRTFB, ISOC1, SYN1, LIN7B, RTBDN, TLE3, PHOSPHO2, TMEM63B, GRK2, STK36, VAV2, MTCL2, NRIP1, SH3GLB2, TESMIN, NDUFC2-KCTD14, CPEB4, CACFD1, ABCA2, IFT27, ALG10B, TMEM121B, TIAM1, HAGH, NDUFV1,
RHOB, INTS4, MAPK8IP2, PLXNB1, CAMK2N1, TPBG, APLP1, MIR3615, ERLIN2, MAFG-AS1, ATRIP, RNF169, LTO1, DCTN1, ANXA6, MMP25, ZBTB7A, PCGF3, PITPNM1, PER2, DALRD3, SIDT1, GRB10, ZMYND10, PANK3,
MIR3936HG, ADCY6, RAPGEFL1, NAP1L4, TCTN1, PDZK1, LRRC73, NEU3, TMEM134, PAFAH1B3, SEC16A, MIR4701, LIPT2, CASTOR1, ARFIP2, C1orf226, RAP1GDS1, ARHGEF19, MAGED2, RHPN1, WBP11, WWP1, ATF7IP, SLC35E2B, PCBP2,
NAB2, HNRNPUL2-BSCL2, SFXN5, ULK1, SFXN2, KNDC1, TNK2, TFAP2A, LMNTD2, BSN, SLC39A6, LOC692247, MCOLN1, MPP2, ZSCAN12P1, SAMD15, TRIM24, AIP, IGSF9, WNK1, ARID2, R3HDM2, CCDC30, ASTN2, PDRG1,
ZNF785, ST6GALNAC2, PTOV1, FRS2, KCTD21-AS1, TMEM164, GARNL3, DNALI1, CERS6, TIMELESS, SLAIN2, SENP1, ARMCX6, CFAP221, AP2A2, FAM13B, HRAS, PLIN5, CACNA2D2, DNAL4, POLD3, EPB41L4A, KATNAL2, MAP3K1, USP30,
MCCC2, PARD6G-AS1, ZER1, LOC100507419, FAM241B, CORO1B, ZNF629, THSD4, CASZ1, ELMOD3, ZNF554, CCDC74A, ARL3, MYO15A, ITPR2, ARF3, PLEKHH1, SETD1B, MIR4749, RPS6KB2, SUDS3, POTEKP, CARMIL3, VASH1, SEC14L2,
EML3, TCTA, SMARCC2, EIF3C, IRX5, NECAP1, ROM1, ZNRF2, CFAP45, PRKAR2B, LOC100507656, SFI1, TTLL9, LOC283335, CACNB3, WNT4, RGS3, ABCB8, TFCP2L1, HECTD4, CENPU, KLHL11, BAZ2A, TMBIM6, PRR19,
FAAH, PATZ1, DNAJB13, RTL6, RHBDD2, COPS9, COA4, MBD6, HTR7P1, ZNF268, TCAF1, CPSF7, TROAP, CSRNP2, SLIT1, PXMP4, KCNH3, REPS2, SEC22C, YBX2, TRIM36, PLPPR3, MDH1B, KCTD21, KDM2A,
RARA, ACADSB, JAK2, TPCN2, TMEM106C, ATP6V0E2, STMN3, LRRC56, BRAP, CMYA5, ZNF688, IQANK1, MON2, SEPT5-GP1BB, GATA3, FLNB, FBXW8, NBEAL2, ESPN, SNAPC2, PPM1H, IFT70B, PDZD7, E4F1, PIP4K2C,
FCRLB, CAPZB, MCC, PDZD4, IRGQ, RNF14, LOC100507373, CSAD, XBP1, PHLDB3, PCSK4, HECW2, MORN1, ZNF484, CDKN1B, FLNB-AS1, ZBTB3, PCP2, NPTXR, NOL4L, ARRB1, C8orf82, FNBP1L, ANO8, NAGK,
CASC2, SGK3, LETM2, LOC100652972, PLEKHA6, TMPRSS6, SLC26A11, UCP3, ADIRF-AS1, AACS, DISP2, RACGAP1, PI4KA, CYTH2, CCDC106, LOC100508782, OLFM2, ULK3, C2orf81, BAHD1, KIFC2, GOLGA3, DKFZP586I1420, ZMYND11, RRAGB,
ARMCX3, MIR4793, PPFIA3, CBX6, ZNF251, TM2D2, ZNF396, MAP3K6, AGAP11, FADD, SLC8A2, RSPH4A, USP5, MYBL1, GREB1, ZNF346, NAPA, SMAD1, NHERF1, PAK4, HDAC11, TRPS1, FAM161B, ADIRF, USP35,
PCYOX1, ADAM1A, NBPF3, KMT2D, LINC01144, ZNF714, CRNKL1, PPME1, ADGRL1, ELMOD2, BLTP1, CDK5, SEPTIN5, SYCP2, RALGPS1, PIGT, ZNF641, CDK19, C8orf44-SGK3, CEP83-DT, PPDPF, PRKACA, NAPB, CACNA1H, LDLRAD3,
RHPN1-AS1, ZNF555, ASB8, IGF1R, CFAP206, KCNK6, SPTBN4, ZSWIM8, POLE, CA12, SLC26A1, PRR5-ARHGAP8, PCDH1, DUSP2, APAF1, TANC2, ARHGEF26, LRBA, GPT, ASB13, PSD, EOLA1, ICA1L, ABCD3, ZFR2,
PRICKLE2, RUNDC3A, APBB3, PPP6R3, DAAM1, SYNGAP1, C9orf163, ZBTB46, ZSWIM8-AS1, GPAA1, MAPK9, PTMS, PROSER3, SNED1, DDAH2, SCAMP4, NUDT16L1, KANSL1-AS1, FITM2, SHROOM2, EXOC2, SUSD2, PSD4, B4GALNT4, DIRAS1,
GATD1, CAMK2B, HID1, ERBB3, SEPTIN3, CFAP36, MAGI3, PRPF40B, GTSE1-DT, TOP2A, BCAM, BEND3P3, IQCE, RAB36, LRRC45, DCTN4, SNX24, SH3BGR, CCDC24, PROB1, ACTR1A, CHD6, ATP6AP1, PPP1R16A, SEMA3F,
ENDOG, PIK3R2, LOC283693, PRRG4, EML5, GOLGA2P5, MINDY1, ZNF718, TMT1A, GRB2, SEZ6L2, MEIS3, SLC2A1, FOXH1, KIF16B, CHD4, AMZ1, TMEM9B, TXNDC16, F12, CLOCK, EFHC1, CDK2AP2, MARCHF2, TNRC6C,
FLJ22184, SOAT2, MRFAP1L1, ZNF497, ARHGAP33, SLC7A8, LDB1, TPSG1, ANKRD50, FBXO21, SLC35E2A, OCRL, DMXL1, IFT70A, AK9, GATA2, IL6ST, IFT122, GPR137C, ZNF431, TMEM198, ESPL1, RTEL1, DCAF11, SANBR,
HMG20B, ARMCX3-AS1, SLC30A4, KIAA0232, MOAP1, DNAH5, GPR157, TMEM127, ZMYND8, EEIG2, CAPRIN1, LOC100506730, RALGDS, ALDH4A1, DYRK1B, TOLLIP, MTERF4, MAGIX, UNC79, PNKP, NME3, SERTAD3, UNC13A, DHRS4, MTERF2,
CELF5, NCDN, ETFBKMT, PTPN18, TMEM229B, FAM193B, HEBP1, SAP30L, CCDC34, TMEM254-AS1, SIGIRR, DCPH1, TGFB3, TTC8, FHDC1, MACROH2A1, RBM43, RECQL4, ISYNA1, CSNK1A1, PCLO, RCAN3, BSCL2, FSD1L, PHKG2,
ATP6V1H, ANXA9, WDR37, SMARCD3, ARNT2, BICDL1, MMRN2, TMEM238, VPS13B, ESYT1, DIP2B, XRCC1, TMEM54, FAM53B, ACOT1, PPP1R37, PER3, MLEC, HGD, TESK1, CHKB-DT, MPND, KMT2C, LRRC46, DNAJC1,
LINC01521, LOC100505870, ZNF446, SHROOM3, GOLGB1, RPS6KL1, SELENOP, DGAT1, PARP6, CBX5, RTN2, C12orf57, CCDC152, FAM222A, RGS11, HPX, STARD10, TLCD3B, SAYSD1, KLHDC9, HACD3, DCAF16, TMEM121, KREMEN2, ARFGEF2,
ZFTRAF1, NUCB2, AGAP2-AS1, RAB15, PRRT1, TMEM86A, SLC35D4, DNMT3A, NSD1, CACNA1G, BMI1, PRKAR2A, ARVCF, SLC38A1, DQX1, POMT1, CARD19, BRAF, SPSB3, MIR4695, KIF3B, ODAD3, PREX1, TBC1D10A, LOC153684,
MAST2, CIT, MORN3, EPHA10, LOC143666, NOXA1, FAABTP, C12orf43, RGS12, SAP30, LOC284600, UHMK1, KIAA1217, GNRHR2, TNS2, ABCC6, SLC2A8, CAPN11, KCTD10, KIAA0040, SCAP, POLN, ZFP91, CDK20, SOX4,
PBX1, IVD, PASK, VIPR1, BRSK2, COMMD3-BMI1, PPM1J, SEC61A2, ZNF844, NECTIN2, EFR3B, AKR7A2, OSBP, PIAS4, MANEAL, MED12, CDKN1C, LOC100130172, SELENOO, DHRS4L2, WDR90, FGGY, CARNS1, OS9, ABCC11,
SDSL, SPOPL, ALMS1P1, LTC4S, GPX4, SEMA4C, FAR1, CABLES2, RALGAPA1, SAMD11, HK1, SSPOP, GNAZ, HMGA1P8, CAND1, CERS2, GDAP1, CAPN5, HNRNPUL2, CHFR, RXRA, DNAH10, TOLLIP-DT, FAM184B, HDAC6,
SMIM14, ZBTB42, TMEM25, ZNF250, NDUFA7, TSKU, PRRC2B, PILRB, USP37, LOC100287896, HECTD2, CDAN1, PROM2, SMPD4, EIF4G2, PGBD1, MYO5B, CCDC40, LURAP1L, CYB561, PHRF1, DHRS4L1, RALGAPB, KIAA0319L, ABTB1,
LIG1, LOC93622, MBOAT1, ANO1, C4A, NAPA-AS1, TP53BP1, PRPH, LAMB2, BHLHE40, MARCHF8, DEAF1, ODF2, FAM174A, LOC100506985, MAP3K5, EPN3, HR, FGD5, GAMT, ANKHD1, ZNF605, CACNA1C, DLGAP3, DENR,
LOC100128361, FGD1, FBXL22, CD27-AS1, SCD5, C4B, ZBTB39, POMGNT2, TMEM232, NFATC4, BNIPL, AKAP5, INKA2, NAGS, SUOX, CRIP2, CCDC125, ZNF587, TINCR, GSTM2, NICOL1, ANKS1B, C18orf32, GET3, G6PC3,
IDUA, PDK3, CPT1A, DENND2D, GRID2IP, ZNF713, ARL6IP1, TNKS2, TLN2, WWC1, ALKBH5, WBP1, PTGR2, MIR600HG, DNAH7, TMED10P1, HNRNPA0, TPCN1, WDFY3, TOR2A, SLC67A1, SYNE4, CREB3L4, FAM193A, CDKN2D,
PTP4A2, HOMER2, TSPYL4, DTX3, SFXN3, KIAA1328, PAQR4, CFAP119, REEP5, DIP2C, C4B_2, PTPA, EMP2, LOC100507520, CELF3, EME2, INAFM1, HCN3, UST, RRM1, LRRC27, RETREG2, FIG4, ABTB2, CFAP210,
BUB3, FBXL15, DSP, CMBL, MAN2B2, ATXN7L3B, SLC35E1, PLCH2, ACBD7, MPHOSPH9, LRP3, PARP11, PTBP3, CARD14, MED24, FOXP4, PKD2L2, ANKHD1-EIF4EBP3, CCDC149, GDI1, GGT1, ASB16, PLEKHF2, PLIN4, TCTN2,
CUL3, RSPH1, RABGGTA, CPEB2, BMAL1, PCMT1, C20orf96, SNRNP35, C2orf69, SLC29A3, CDK17, HNRNPA3, LINC01089, NEBL, EFCAB12, BRI3BP, STAR, CPLX1, AFF4, NBL1, TMEM79, ADD1, SRCIN1, MARK4, GNB4,
GLUD1, FBXW11, NRCAM, ZNF385C, HOOK2, DGLUCY, KIFBP, MAST1, SBK1, RC3H2, SERHL, HPCA, ZNF358, RNFT2, ZFHX2, MED29, EPHB3, MAGI1, NAV1, HCN2, CHRNB2, WDR7, ARSD, NDUFA6-DT, EFNB3,
DHX30, LINC01465, NACC1, GSTM4, MNMIP1, POLD4, SUB1, ICOSLG, CRABP2, TMED2, GLYR1, ZNF24, MGAT5, BDP1, ATP8B3, DENND6B, NEMP1, MIR1178, E2F1, EEF2K, COQ5, FOXO6, DUSP5, URB1-DT, COG7,
ZNF34, TP53RK, LIN37, FBXL17, KDM3B, ANKRD24, TMEM254, MAST3, KLHDC10, EMID1, KCTD6, EEF1AKMT2, SLC16A14, DYNC1I2, LOC148709, PGP, MICOS10-NBL1, LOC399900, BORCS8, ANKRD26, LINC00938, HIPK3, NHLRC4, SLC27A3, TSC2,
RIBC1, SATB2, PLA2G12A, PIP4K2B, SOX13, RELCH, DDC, BORCS7, HIPK1, FRAT1, CABIN1, GIPR, WDR97, CNOT6, ADAM22, KAZALD1, ZNF140, PADI2, REEP2, CDCA3, SPCS2, RTN3, RETREG3, AAGAB, SFSWAP,
SCRIB, GPER1, ASB16-AS1, MYO7A, LOC100127974, PNPLA7, TAPT1, GLUL, BTBD18, ZNF664, RFX1, MLLT1, CNNM4, PCMTD2, EIF4EBP1, AP1M2, EAF1, AVIL, VPS52, SENP7, CNFN, ABHD5, FBXL20, SETD2, FMN1,
AP3D1, RANBP17, PIP5KL1, KIF22, MKI67, ZNF264, PRR14L, ZFP91-CNTF, ATXN2, ZNF764, RIC8B, PODXL2, CUX1, DYRK2, TTLL1, GRIP2, OGFOD3, GRIPAP1, CPSF1, TFPT, KIF24, MSX1, RAP1A, ABHD16A, LOC145783,
ZFYVE16, WDR6, TADA2B, DHRS4-AS1, DDX51, ZNF443, FBXO3, GRHL1, CHPT1, JAK1, LRSAM1, AMHR2, TIGD6, ZNF165, ZFYVE27, MVK, CRELD1, ZNF217, ZNF397, ZNF747, CCDC183-AS1, PRAF2, ZFP14, OVGP1, AHCYL1,
MCF2L, GAK, FAH, TSLIG3C, H1-10-AS1, DNAJC14, DAGLA, ZNF833P, SYNJ1, SNX21, ABAT, TSPAN5, HIP1R, TTC21B, SPEF1, PRRG2, CCDC183, IGHMBP2, ATAT1, CRIP1, HSPA1A, RPS6KA5, ORMDL2, SEMA6B, PABPC1L,
SLC1A4, ARL1, FAXC, IFT22, SAXO6, AIG1, PEX39, LIPE, NEURL1, NUDT16, CBX7, TBL1X, CRTC1, NRXN2, MUM1, JUP, MAP7, ZNF81, FEM1A, PKMYT1, ZNF442, YAF2, GCSHP3, MRPL48, CYP2D6,
TMEM175, RUBCN, GPR160, CD24, ZNF649, THAP8, SIPA1L3, PXMP2, JAKMIP3, SLC2A4RG, PHAX, PPP1R13B, HIRIP3, SYP, GIGYF2, SLC25A18, ABCA3, NABP2, LOC100506207, NCAPH2, CST3, ZBTB41, SSBP2, SNN, CIRBP,
KALRN, WEE1, ARHGEF10L, MIR937, DYDC2, CELF6, RAB11FIP3, FAM227A, CPEB3, ZNF599, C12orf60, BCLAF3, DDB1, CFAP43, PHF2, SARM1, SOWAHC, ARHGAP44, BRPF3, CATSPERG, SPG11, PCBD2, GNG13, ATP1A3, GNAQ,
SSBP3, ARFGEF1, CD27, LRCH4, GDF1, SHISA5, SLC2A1-DT, SCAMP5, MROH1, LOC100287808, IFT74, DDX23, LCA5L, MAPK13, SLF2, ELAPOR2, POLDIP3, ZNF367, MAPRE3, SAPCD2, CDV3, ZDHHC13, CRIPAK, ACVR1B, ALG12,
VWA5B2, ZNF768, COMT, GPRIN1, FBXL6, SMPDL3B, MIR4761, SGSM3, TMPO, MAPK8IP1, WDTC1, HDGFL3, FUZ, HS6ST1, WDR62, ERCC4, ZNF701, BLTP3B, IP6K2, SLC39A3, LOC730101, LMCD1, TTC12, SRGAP3, SPAG8,
KLHL42, RSPH3, FBXL14, MSMP, ANKRD23, SP1, NUDT8, MYEF2, FANCF, ITGA2B, MDM4, CHRD, KAT6B, AKR7A3, IPPK, LNX1, MIR9-3HG, COQ6, TBCB, CCNO, SUFU, GNB2, IFT54, REEP1, TRAPPC9,
ZNF10, N4BP3, NKPD1, LOC728752, RASA4B, RCOR3, HSP90AA1, HTT, MIEN1, PRRT2, UCK1, LOC646762, TRIM44, TRPM4, FOXJ2, KCNC4, KIAA1671, ALG6, GID8, FAM120AOS, ARHGEF16, GCAT, SRRM2, HCG25, KCNH2,
THEM6, DGKQ, RNF141, PIP5K1C, ARL6IP4, AKR7L, TOGARAM1, IRF2BPL, PNMA1, HCFC2, CASKIN1, LRRC24, ANKRD17, STAM2, BIRC6, KCTD13, DRC3, FAM110A, CIPC, RND2, SCNN1D, BOK, RASA4, CXXC1, SPTY2D1,
LOC100506257, C2orf72, SELENBP1, ANKRD13B, AK8, SYT12, SLC25A22, ING5, TENT5C, CERS1, ZNF107, GAB2, HARS2, ACOT2, RUNX1, B4GALNT3, MIF, NINJ1, NR2F6, ENTPD1, RMND5B, ABCA17P, CALHM2, PPP6R2, TTC41P,
FAM86EP, IFT140, MIF-AS1, LOC155060, LAG3, GOLGA7B, AGAP2, LPCAT3, RGP1, BBOF1, IQCH-AS1, ZNF439, ACAP3, CYB561D1, TCP10L, ANKRD54, TSSC4, C2CD5, FUT1, TACC1, ALMS1, NT5DC3, CTR9, ZNF799, PRADC1,
RABGAP1, DDR1, GNG4, CEBPA, UBFD1, INO80B-WBP1, ELAVL1, TFAP2C, CEP126, PIERCE1, TSC22D3, PTPN11, SCAMP1, SLC16A6, ATG4B, TMBIM4, RUFY3, UBE2Q2P1, KLB, SLC44A4, SYNE2, SLC66A1, LRRC37A3, GLTP, NKIRAS2,
EFCAB11, USF2, CFAP61, VPS33A, PTPRCAP, RTCA-AS1, MIR600, DDX46, SMARCE1, MIR4667, ARK2N, DRC10, NAGA, ACADS, SCYL2, GNG3, ZNF704, LCMT1, DLG5, ZBTB8A, ATP6V0A1, SLC27A4, BRWD1, WAPL, MREG,
AHCYL2, ACACB, PRKRA, ATXN7L1, SBNO1, ZNF827, ALDH6A1, RBM22, TMEM101, PPM1E

Low expression (165):
RBM7, TAB3, ENO1, PDF, UTP4, TEX10, USB1, PSMD7, USP10, STX7, PARL, ZNF267, GTF2F2, SUGT1, PIGL, HSD17B12, PTCH1, SIRAL1, BANF1, COXFA4, ARID5A, TRMT112, SLC7A6OS, CZIB, TAF1A,
PPP1R14B, ZNF202, RFT1, RPP30, DUS2, OSBPL3, DDX19A, FYRD1, OGFOD1, NOB1, EIF3E, SNORA40, RIOX2, NIP7, EED, COG8, CRYBG3, POMP, ESRRA, NR1H3, RELA, FNTA, MTLN, SF3B2, SNORA18,
ALG3, SNHG4, PCID2, USP9X, MBIP, MIR497HG, NLRX1, C11orf68, OXSR1, CHCHD7, COMMD6, POLR1F, ALAS1, MED9, UBE2E3, ABHD10, NUP160, ETFA, CCDC82, KMT2E, ESF1, MED30, CTU2, ZFAT, MRPS5,
TMEM123, FAU, TAF1D, GNL3, LOC400927, POLR2C, PCGF5, EHD1, SKAP2, CTRL, UBA5, MIMS1, OSBPL9, SNORA8, GLG1, SLC18B1, ZPR1, PICALM, JRKL, LAMTOR1, SPMIP4, RALBP1, FAM86C1P, SNORD65, SNORA73B,
TRIM78P, SDHD, STAMBPL1, ATP11B, RPL36A, MBNL2, MAML2, BACC1, MTMR2, ATP1B3, TMEM126B, CDIN1, DCTD, PINX1, KARS1, HDIP1, EIF2B5, SLC7A6, MRPS31, PTRH2, LYN, MAP1LC3B2, ALDH1B1, MCL1, CBFB,
PMM2, MIR1292, TRAPPC2L, PFDN2, LIPT1, DIMT1, RSPRY1, PLAG1, IST1, RPF2, USP2-AS1, TMEM126A, EIF4G1, C1D, ITPA, ZNF319, C1QBP, PUS10, ADAM17, PIPSL, DHODH, LOC728975, DCUN1D1, POLE4, RPS12,
ZC3H12C, GARS1, NABP1, CDK8, TTC4, AASDHPPT, ABCF3, NR6A1, MROH7-TTC4, RPL39, PRKD3, MDS2, BRI3, SMPD5, HGSNAT
